Organism: Mus musculus
Source: TISSUES (Jensen lab), knowledge channel; confidence from 1 to 5
Aspect: BrendaTissueOBO

Genes annotated directly: confidence 4, UniProtKB-RC (23):
Bicc1 Dclre1b Erh Erhrt-ps Fto Hspb1 Ibsp Lpar6 Marchf1 Mettl15 Mmp9 Neurog1 Prkx Rnf34 Sir2l1 Snai2 Tmem229b Tmod4 Trim2 Ube2k Vegfd Zfp691 Zyg11b

Further genes annotated to more specific terms (14):
- Ptpre (protein tyrosine phosphatase receptor type E)
- Xrcc6 (X-ray repair cross complementing 6)
- Wipi1 (WD repeat domain, phosphoinositide interacting 1)
- Ldlrap1 (low density lipoprotein receptor adaptor protein 1)
- Fbxw11 (F-box and WD-40 domain protein 11)
- Crem (cAMP responsive element modulator)
- Tsc22d1 (TSC22 domain family, member 1)
- Gdpd2 (glycerophosphodiester phosphodiesterase domain containing 2)
- Dnm1l (dynamin 1-like)
- Fbxo4 (F-box protein 4)
- Lypla1 (lysophospholipase 1)
- Myadm (myeloid-associated differentiation marker)
- Leprot (leptin receptor overlapping transcript)
- Senp2 (SUMO/sentrin specific peptidase 2)

Term: bone
The hard form of connective tissue that constitutes the majority of the skeleton of most vertebrates; it consists of an organic component (the cells and matrix) and an inorganic, or mineral, component; the matrix contains a framework of collagenous fibers and is impregnated with the mineral component, chiefly calcium phosphate (85 per cent) and calcium carbonate (10 per cent), which imparts the quality of rigidity to bone.
Identifier: BTO:0000140
Parent terms: is a connective tissue; part of skeletal system
Child terms with annotated genes: osteoclast (6); periosteum (14); osteoblast (8)
